# TMPRSS11A

Organism: Homo sapiens
Source: Harmonizome dataset Pathway Commons Protein-Protein Interactions
Set type: interacting protein
Association: protein-protein associations from low-throughput or high-throughput protein-protein interaction data
Measurement: association by data aggregation

transmembrane protease, serine 11A.  (NCBI Entrez Gene Database, 339967)

Genes (311):
AHNAK, KANK2, TBL2, PCBP2, POLR3A, PKM, SGO2, ZNF740, HIRA, TRABD2A, FZR1, ACTC1, ARID4B, ABCB1, PITX2, MIDEAS, CDC42EP1, KIF12, TRAK1, SNX19, ADAMTS20, NUP98, FAM117B, UBA1, ZBTB18,
OPHN1, CFL1, AHNAK2, MYO18A, PRRC2A, PML, RRP1B, AGK, SPATA31H1, MAGI1, PGD, ATP6V1D, ERP44, SNRPF, FOSL2, NAIP, SETX, GFPT1, ZFHX3, TPH1, MFHAS1, XYLT1, CBFB, CALD1, ZZEF1,
MAP3K7, FRMD6, ABCA1, MYO1D, DDX24, TRRAP, MAGEB10, NPTX2, USP36, BRD10, DPM1, MED12L, PPIP5K2, SMARCA5, TAF2, CLSTN1, RRM1, TXN, SIPA1L3, MUC5AC, HSPB1, CEP55, PRKAR1B, USP10, PSMD2,
ATM, ZNF106, SEC11C, GPR158, BPTF, CNOT11, GSK3B, MAP7D1, IL16, NOMO2, FERMT3, JUN, CNTN5, XKRX, DDX51, IL1B, C4A, DHX58, KARS1, MRTFA, HNRNPC, SLC25A10, ARFGAP1, MCTP2, ELFN1,
CEP170, NCOR1, SYNE1, NCOR2, ATP5F1C, NPC1L1, KMT2A, PPA2, ERBIN, ARID5B, MTRF1, YAF2, DDX47, GABRR1, SUCLG1, HADHB, TUBA4A, SBNO2, FLNA, ABRA, TUBB3, ARG1, PLOD2, AIFM2, IMMT,
DYNLRB1, PPP2R3B, MAP3K5, ETV6, SMC6, RBFA, HOXB5, CYBA, POLG, BUB1, HSD17B4, RPS16, CLEC11A, PDLIM4, CHAF1B, EHHADH, CTR9, NRDC, RBM10, SH3RF1, NPR1, SDF4, TRPM1, LIMS1, ZC3H18,
PTBP1, ZC3H7B, OBSCN, DACT1, DIP2B, DUSP15, DENND6B, SERPINH1, RPRD2, TNPO1, GTF3C4, LGALS1, ADNP, CROCC, RUNX1, CDK5RAP2, CTBP1, PLEKHH1, RAB11FIP5, RPP30, PRG4, ZNF703, LUZP1, TDG, TMEM131L,
ABCA9, ZNF541, TNS2, RAG1, RIMS2, SAMD9L, ST6GALNAC6, MYC, FOXC2, MATN4, PSMA3, DYNC1LI1, CACNA1G, RALGAPA1, CDV3, PDS5B, FZD10, MAX, MRGBP, KIF20B, H2AZ1, WIPF1, HK1, ZNF586, AP4B1,
PHF20, SHE, CKAP4, CYP2U1, USP48, CNOT4, ACACA, AJAP1, MAP3K1, TPP1, PRR11, CPSF2, RPL26L1, KLF10, PHF6, DNAH8, LRP1B, EPC1, ANLN, ATP5PO, QPCTL, FASTKD1, UBA52, H1-1, SNRPD2,
CCM2L, NFIL3, ACACB, TENM2, CALCOCO2, CENPV, MCM4, ZBTB17, UQCRFS1, LGALS7B, H2AC4, DNAJB12, OTUD4, RUNX2, TNR, EXOSC1, ZBTB40, RBFOX2, MUC3A, H3-3A, UBTF, LCN12, RPS2, FRMPD4, CSMD2,
ZNF354B, MAP1A, TUFM, FAF2, CAVIN3, ALPK3, FN1, NAV3, RAD50, RPS27L, ETV3, RFX7, DENND3, SDHA, TNFRSF18, BAHCC1, MCF2L2, POP4, PALD1, CFAP91, IGF2BP2, INSM1, SQOR, ITGAL, MAST4,
SHANK2, PSMC1, SMYD4, RPS21, TRAP1, KALRN, PDHA2, RBM39, HCFC2, DIRAS2, TEX2, SUCLG2, MIB1, H2BC14, KCNG3, WDFY3, PREX2, CSF1, HOXA10, BRWD1, MRPL14, CDC26, PFDN2, LOX, LBX2,
PADI2, SACS, SMTN, EP400, GEMIN5, PLA2G4A, FANCM, AGPAT1, BICRA, KIAA0319, TUBB6

Link: http://www.ncbi.nlm.nih.gov/gene/339967
